dilated cardiomyopathy 1E
Rattus norvegicus, Rat Genome Database disease ontology annotations

A dilated cardiomyopathy that has material basis in mutation in the SCN5A gene on chromosome 3p22.2.

Identifier: DOID:0110433
Synonyms: cardiomyopathy, dilated, with conduction disorder and arrhythmia; CDCD2; CMD1E; dilated cardiomyopathy with conduction defect 2
Parent terms: is a autosomal dominant disease; is a dilated cardiomyopathy
Evidence codes: ISO sequence orthology

Genes annotated directly (1):
- Scn5a (sodium voltage-gated channel alpha subunit 5): ISO from CTD; ISO from ClinVar PMID:10508990; ISO from ClinVar PMID:29544605 | susceptibility, ISO from OMIM
